GO term: ATP-dependent NAD(P)H-hydrate dehydratase activity
Species: Dictyostelium discoideum
Database: Gene Ontology annotations
Description: Catalysis of the reaction: (6S)-6beta-hydroxy-1,4,5,6-tetrahydronicotinamide adenine dinucleotide + ATP = ADP + H+ + NAD(P)H + phosphate.
Identifier: GO:0047453
Synonyms: ATP-dependent H(4)NAD(P)OH dehydratase activity; ATP-dependent H4NAD(P)OH dehydratase activity
Parent terms: is a hydro-lyase activity
Aspect: molecular function
Evidence codes: IBA biological aspect of ancestor; IEA electronic annotation

Genes annotated directly (1):
- DDB_G0290799 (uncharacterized protein family, carbohydrate kinase-related): enables, IEA; IBA
